microRNA set: GRHL1
Species: Homo sapiens
Database: miEAA, NPInter mature

microRNAs (28):
- hsa-miR-29a-3p
- hsa-miR-1305
- hsa-miR-557
- hsa-miR-190a-5p
- hsa-miR-4282
- hsa-miR-1206
- hsa-miR-367-3p
- hsa-miR-300
- hsa-miR-1301-3p
- hsa-miR-200b-3p
- hsa-miR-25-3p
- hsa-miR-944
- hsa-miR-429
- hsa-miR-660-5p
- hsa-miR-200c-3p
- hsa-miR-32-3p
- hsa-miR-92b-3p
- hsa-miR-381-3p
- hsa-miR-507
- hsa-miR-34b-3p
- hsa-miR-4325
- hsa-miR-449c-3p
- hsa-miR-92a-1-5p
- hsa-miR-363-3p
- hsa-miR-485-3p
- hsa-miR-190b-5p
- hsa-miR-452-3p
- hsa-miR-21-3p
